protein N-terminal-serine acetyltransferase activity
Macaca mulatta, Gene Ontology annotations

Catalysis of the reaction: acetyl-CoA + N-terminal L-seryl-[protein] = CoA + H+ + N-terminal Nalpha-acetyl-L-seryl-[protein].

Identifier: GO:1990189
Synonyms: peptide-serine-alpha-N-acetyltransferase activity
Parent terms: is a protein-N-terminal amino-acid acetyltransferase activity
Aspect: molecular function
Evidence codes: IBA biological aspect of ancestor; IEA electronic annotation

Genes annotated directly (1):
- NAA40 (N-alpha-acetyltransferase 40, NatD catalytic subunit): enables, IBA; IEA
